# PD000605

Organism: Homo sapiens
Source: Probes & Drugs

Targets (14):
- ALDH1A1 (aldehyde dehydrogenase 1 family member A1): biochemical pActivity 4.85
- ALOX15 (arachidonate 15-lipoxygenase): biochemical pActivity 4.9
- CYP3A4 (cytochrome P450 family 3 subfamily A member 4): biochemical pActivity 4.9
- FTO (FTO alpha-ketoglutarate dependent dioxygenase): biochemical pActivity 4.73
- HPGD (15-hydroxyprostaglandin dehydrogenase): biochemical pActivity 4.55
- HSD17B10 (hydroxysteroid 17-beta dehydrogenase 10): biochemical pActivity 4.6
- KMT2A (lysine methyltransferase 2A): biochemical pActivity 4.72
- MAPK1 (mitogen-activated protein kinase 1): biochemical pActivity 5.8
- MEN1 (menin 1): biochemical pActivity 4.72
- PPO1: biochemical pActivity 6.64
- PPO2: biochemical pActivity 6.64
- PPO3: biochemical pActivity 6.64
- PPO4: biochemical pActivity 6.64
- RORC (RAR related orphan receptor C): biochemical pActivity 5.1
